Organism: Homo sapiens
Source: Human Phenotype Ontology gene annotations

Genes with this phenotype in their diseases (2):
- KCNJ2 (potassium inwardly rectifying channel subfamily J member 2): Andersen-Tawil syndrome (OMIM:170390); Andersen-Tawil syndrome (ORPHA:37553, occasional)
- KCNJ5 (potassium inwardly rectifying channel subfamily J member 5): Andersen-Tawil syndrome (ORPHA:37553, occasional)

Phenotype: Bidirectional ventricular ectopy
Identifier: HP:0005147
Parent terms: is a Premature ventricular contraction
